GO term: glycine import into mitochondrion
Species: Canis lupus familiaris
Database: Gene Ontology annotations
Description: The process in which glycine is transported from the cytosol into the mitochondrial matrix.
Identifier: GO:1904983
Synonyms: transmembrane glycine transport from cytosol to mitochondrion
Parent terms: is a amino acid transmembrane transport; is a glycine transport; is a import into the mitochondrion; is a carboxylic acid transmembrane transport
Aspect: biological process
Evidence codes: IBA biological aspect of ancestor; IEA electronic annotation

Genes annotated directly (1):
- SLC25A38 (solute carrier family 25 member 38): involved in, IEA; IBA
